mitochondrial complex IV deficiency nuclear type 14
Danio rerio, Alliance of Genome Resources disease annotations

A COX deficiency, benign infantile mitochondrial myopathy that has material basis in compound heterozygous mutation in the COA3 gene on chromosome 17q21.2.

Identifier: DOID:0070499
Synonyms: COA3-RELATED CONDITION; MC4DN14
Parent terms: is a autosomal recessive disease; is a COX deficiency, benign infantile mitochondrial myopathy
Evidence codes: IEA electronic annotation

Associated genes (2):
- coa3a (cytochrome C oxidase assembly factor 3a): implicated via orthology, IEA based on COA3 (Hsa), Ccdc56 (Dme)
- coa3b (cytochrome C oxidase assembly factor 3b): implicated via orthology, IEA based on COA3 (Hsa)
